# abnormal peritoneal macrophage morphology

Organism: Mus musculus
Source: Mouse Genome Informatics, Mammalian Phenotype annotations of single-gene genotypes

any structural anomaly of a mononuclear phagocyte that develops from bone marrow precursors but is resident in the peritoneum

Genes whose perturbation gives this phenotype (5):
- Xdh (xanthine dehydrogenase): Xdh<tm1.1Takni>/Xdh<tm1.1Takni> PMID:31659168
- Pcsk1 (proprotein convertase subtilisin/kexin type 1): Pcsk1<tm1Dfs>/Pcsk1<tm1Dfs> PMID:22396549
- Ccr6 (C-C motif chemokine receptor 6): Ccr6<tm1Lira>/Ccr6<tm1Lira> PMID:17694574
- Lmna (lamin A): Lmna<Dhe>/Lmna<+> PMID:22819531
- Pld4 (phospholipase D family member 4): Pld4<tm1.2Nemz>/Pld4<tm1.2Nemz> PMID:30111894

Identifier: MP:0008244
Synonyms: abnormal PCM morphology; abnormal peritoneal cavity macrophage morphology
Parent terms: is a abnormal macrophage morphology
